# anterograde dendritic transport of neurotransmitter receptor complex

Organism: Bos taurus
Source: Gene Ontology annotations
Aspect: biological process
Evidence codes: IBA biological aspect of ancestor; IEA electronic annotation

The directed movement of a neurotransmitter receptor complex along microtubules in nerve cell dendrites towards the postsynapse.

Genes annotated directly (3):
- KIFAP3 (kinesin associated protein 3): involved in, IEA
- KIF3B (kinesin family member 3B): involved in, IEA
- KIF5A (kinesin family member 5A): involved in, IBA

Identifier: GO:0098971
Parent terms: is a receptor localization to synapse; is a anterograde dendritic transport
